Organism: Mus musculus
Source: MSigDB 2026.2.Mm, Mammalian Phenotype Ontology

Members (44):
- Rrm2b (ribonucleotide reductase M2 B (TP53 inducible))
- Gprc5a (G protein-coupled receptor, family C, group 5, member A)
- Emcn (endomucin)
- Pkn1 (protein kinase N1)
- Bcl2l11 (BCL2 like 11)
- Pdss2 (prenyl (solanesyl) diphosphate synthase, subunit 2)
- Cd151 (CD151 antigen)
- Col4a5 (collagen, type IV, alpha 5)
- E2f2 (E2F transcription factor 2)
- Syk (spleen tyrosine kinase)
- Fas (Fas cell surface death receptor)
- Ddr1 (discoidin domain receptor family, member 1)
- Gstk1 (glutathione S-transferase kappa 1)
- Foxc2 (forkhead box C2)
- Lep (leptin)
- Lamb2 (laminin, beta 2)
- Rtn3 (reticulon 3)
- Rhpn1 (rhophilin, Rho GTPase binding protein 1)
- Myo1e (myosin IE)
- Crim1 (cysteine rich transmembrane BMP regulator 1)
- Col4a4 (collagen, type IV, alpha 4)
- Col4a1 (collagen, type IV, alpha 1)
- Ins2 (insulin II)
- Col17a1 (collagen, type XVII, alpha 1)
- Smad3 (SMAD family member 3)
- Cfh (complement component factor h)
- Myo9a (myosin IXa)
- Gne (glucosamine (UDP-N-acetyl)-2-epimerase/N-acetylmannosamine kinase)
- Actn4 (actinin alpha 4)
- Wt1 (WT1 transcription factor)
- Mtss1 (MTSS I-BAR domain containing 1)
- Lmx1b (LIM homeobox transcription factor 1 beta)
- Clec2h (C-type lectin domain family 2, member h)
- Gdnf (glial cell line derived neurotrophic factor)
- Vegfa (vascular endothelial growth factor A)
- Itga3 (integrin alpha 3)
- Ager (advanced glycosylation end product-specific receptor)
- Lama5 (laminin, alpha 5)
- Nphs2 (nephrosis 2, podocin)
- Grm1 (glutamate receptor, metabotropic 1)
- a (nonagouti)
- C3 (complement component 3)
- Col4a3 (collagen, type IV, alpha 3)
- Bbs10 (Bardet-Biedl syndrome 10)

Gene set: MP_ABNORMAL_RENAL_GLOMERULUS_BASEMENT_MEMBRANE_MORPHOLOGY
any structural anomaly of the layer of extracellular matrix that lies between the endothelium of the glomerular capillaries and the podocytes of the inner or visceral layer of the Bowman capsule; it is a fusion of the endothelial cell and podocyte basal laminas and acts as a physical barrier and an ion-selective filter
Exact source: MP:0011348
